Organism: Sus scrofa
Source: Gene Ontology annotations
Aspect: biological process
Evidence codes: IBA biological aspect of ancestor; IEA electronic annotation

Genes annotated directly (1):
- HDC (histidine decarboxylase): involved in, IBA; IEA

GO term: histamine biosynthetic process
The chemical reactions and pathways resulting in the formation of histamine, a physiologically active amine, found in plant and animal tissue and released from mast cells as part of an allergic reaction in humans.
Identifier: GO:0001694
Synonyms: histamine anabolism; histamine biosynthesis; histamine formation; histamine synthesis
Parent terms: is a histamine metabolic process; is a biogenic amine biosynthetic process
